Organism: Drosophila melanogaster
Source: Gene Ontology annotations
Aspect: biological process
Evidence codes: IEA electronic annotation

Genes annotated directly (1):
- Naxd (NAD(P)HX dehydratase): involved in, IEA

Further genes annotated to more specific terms (64):
- Ald1 (Aldolase 1)
- Ald2 (Aldolase 2)
- aralar1 (aralar1)
- CG11249 (uncharacterized protein)
- CG12016 (uncharacterized protein)
- CG12229 (uncharacterized protein)
- CG13334 (uncharacterized protein)
- CG16758 (uncharacterized protein)
- CG18128 (uncharacterized protein)
- CG1907 (uncharacterized protein)
- CG2964 (uncharacterized protein)
- CG5103 (uncharacterized protein)
- CG6650 (uncharacterized protein)
- CG7059 (uncharacterized protein)
- CG7069 (uncharacterized protein)
- CG7140 (uncharacterized protein)
- CG7362 (uncharacterized protein)
- CG8036 (uncharacterized protein)
- CG9010 (uncharacterized protein)
- CG9961 (uncharacterized protein)
- cn (cinnabar)
- cu (curled)
- Eno (Enolase)
- Gapdh1 (Glyceraldehyde 3 phosphate dehydrogenase 1)
- Gapdh2 (Glyceraldehyde 3 phosphate dehydrogenase 2)
- GC1 (Glutamate Carrier 1)
- GC2 (Glutamate Carrier 2)
- Got1 (Glutamate oxaloacetate transaminase 1)
- Got2 (Glutamate oxaloacetate transaminase 2)
- Gpdh1 (Glycerol-3-phosphate dehydrogenase 1)
- Gpo1 (Glycerophosphate oxidase 1)
- Gpo2 (Glycerophosphate oxidase 2)
- Gpo3 (Glycerophosphate oxidase 3)
- Hex-A (Hexokinase A)
- Hex-C (Hexokinase C)
- Hex-t2 (Hexokinase testis 2)
- Idh (Isocitrate dehydrogenase)
- Ldh (Lactate dehydrogenase)
- Mdh1 (Malate dehydrogenase 1)
- Mdh2 (Malate dehydrogenase 2)
- Men (Malic enzyme)
- Men-b (Malic enzyme b)
- Naam (Nicotinamide amidase)
- Nadk1a (NAD kinase 1a)
- Nadk1b (NAD kinase 1b)
- Nadk2 (NAD kinase 2, mitochondrial)
- Nadsyn (NAD synthetase)
- Naprt (Nicotinate phosphoribosyltransferase)
- Nmnat (Nicotinamide mononucleotide adenylyltransferase)
- Pfk (Phosphofructokinase)
- Pgd (Phosphogluconate dehydrogenase)
- Pgi (Phosphoglucose isomerase)
- Pgk (Phosphoglycerate kinase)
- Pgls (6-phosphogluconolactonase)
- Pglym78 (Phosphoglyceromutase 78)
- Pglym87 (Phosphoglyceromutase 87)
- Pgm1 (Phosphoglucose mutase 1)
- PyK (Pyruvate kinase)
- Rpe (Ribulose-5-phosphate-3-epimerase)
- Rpi (Ribose-5-phosphate isomerase)
- Sarm (Sterile alpha and Armadillo motif)
- Taldo (Transaldolase)
- Tpi (Triose phosphate isomerase)
- Zw (Zwischenferment)

GO term: nicotinamide nucleotide metabolic process
The chemical reactions and pathways involving nicotinamide nucleotides, any nucleotide that contains combined nicotinamide.
Identifier: GO:0046496
Synonyms: nicotinamide nucleotide metabolism
Parent terms: is a nucleotide metabolic process; is a pyridine-containing compound metabolic process
Child terms with annotated genes: glycolytic process (28); NADP+ metabolic process (16); nicotinamide nucleotide biosynthetic process (11); NAD+ metabolic process (25)
